microRNA set: positive regulation of pigment cell differentiation (GO:0050942)
Species: Mus musculus
Database: miEAA, GO Annotations indirect mature

microRNAs (4):
mmu-miR-450b-3p, mmu-miR-3100-5p, mmu-miR-741-3p, mmu-miR-466q
